REACTOME_SLC_MEDIATED_TRANSPORT_OF_NEUROTRANSMITTERS
Mus musculus, MSigDB 2026.2.Mm, Reactome pathways

SLC-mediated transport of neurotransmitters

Exact source: R-MMU-442660

Members (21):
Slc17a6, Slc17a7, Slc17a8, Slc22a1, Slc22a2, Slc25a18, Slc25a22, Slc32a1, Slc6a1, Slc6a11, Slc6a13, Slc6a14, Slc6a15, Slc6a19, Slc6a2, Slc6a20a, Slc6a3, Slc6a4, Slc6a5, Slc6a7, Slc6a9
